Organism: Homo sapiens
Source: Harmonizome dataset GAD Gene-Disease Associations
Set type: disease
Association: gene-disease associations curated from genetic association studies
Measurement: genetic association by data aggregation from genome-wide association and other genetic association studies

Genes (12):
- APOE (apolipoprotein E)
- CLDN23 (claudin 23)
- DEFA3 (defensin alpha 3)
- GJB2 (gap junction protein beta 2)
- GJB6 (gap junction protein beta 6)
- GJC3 (gap junction protein gamma 3)
- MRPS18CP2 (MRPS18C pseudogene 2)
- MTHFR (methylenetetrahydrofolate reductase)
- NR4A2 (nuclear receptor subfamily 4 group A member 2)
- SLC26A4 (solute carrier family 26 member 4)
- SLC6A4 (solute carrier family 6 member 4)
- TECTA (tectorin alpha)

Gene list: hearing loss, sensorineural; sensorineural hearing loss
disease cluster belonging to disease group unknown (Genetic Association Database)
